Organism: Homo sapiens
Source: miEAA, NPInter precursor

microRNAs (1):
- hsa-mir-150

microRNA set: SLC4A2
